Set: protein localization to synapse (GO:0035418)
Species: Caenorhabditis elegans
Database: WormEnrichr library GO Biological Process AutoRIF
Set type: genes linked to the term through PubMed papers that mention both

Genes (121):
- acr-16 (Acetylcholine receptor subunit alpha-type acr-16)
- aex-1 (C2 domain-containing protein aex-1)
- aex-3 (MAP kinase-activating death domain protein)
- ajm-1 (Apical junction molecule;Apical junction molecule ajm-1)
- alfa-1 (ALS/FTD Associated gene homolog)
- apl-1 (Amyloid-beta-like protein)
- atg-9 (Autophagy-related protein 9)
- B0280.11 (Putative tyrosine-protein phosphatase B0280.11)
- C56E6.2 (Ras-related protein Rab-21)
- calf-1 (CAlcium channel Localization Factor)
- cav-2 (Caveolin-2)
- cha-1 (Choline O-acetyltransferase)
- ckk-1 (Calcium/calmodulin-dependent protein kinase kinase)
- cmk-1 (Calcium/calmodulin-dependent protein kinase type 1)
- cpi-1 (Cystatin cpi-1)
- crh-1 (CREB homolog crh-1)
- ctn-1 (Alpha-catulin)
- cul-3 (Cullin family profile domain-containing protein;Cullin neddylation domain-containing protein;Cullin-3)
- daf-16 (Forkhead box protein O)
- daf-2 (Insulin-like receptor subunit beta;Protein kinase domain-containing protein;receptor protein-tyrosine kinase)
- daf-6 (SSD domain-containing protein)
- deg-3 (Acetylcholine receptor subunit alpha-type deg-3)
- des-2 (Acetylcholine receptor DES-2-like protein;Acetylcholine receptor subunit alpha-type des-2)
- dli-1 (Dynein light intermediate chain)
- dlk-1 (Mitogen-activated protein kinase kinase kinase dlk-1)
- dop-3 (Dopamine receptor 3)
- dsh-1 (DiSHevelled related)
- dyb-1 (Dystrobrevin-1)
- dyn-1 (Dynamin)
- eat-2 (Neuronal acetylcholine receptor subunit eat-2)
- eat-4 (Major facilitator superfamily (MFS) profile domain-containing protein;putative vesicular glutamate transporter eat-4)
- eat-6 (Sodium/potassium-transporting ATPase subunit alpha)
- egl-19 (Voltage-dependent L-type calcium channel subunit alpha)
- egl-20 (Protein Wnt)
- egl-30 (Guanine nucleotide-binding protein subunit alpha)
- egl-9 (Hypoxia-inducible factor prolyl hydroxylase)
- exp-1 (Gamma-aminobutyric acid receptor exp-1)
- fat-3 (Delta(6)-fatty-acid desaturase fat-3;Fatty acid desaturase domain-containing protein)
- fsn-1 (F-box/SPRY domain-containing protein 1)
- gar-3 (Muscarinic acetylcholine receptor gar-3)
- glr-1 (Glutamate receptor 1)
- glr-2 (Glutamate receptor 2)
- glt-3 (Putative sodium-dependent excitatory amino acid transporter glt-3)
- hal-3 (uncharacterized protein)
- kel-8 (BACK domain-containing protein;BTB domain-containing protein;Kelch-like protein 8)
- klc-1 (Kinesin light chain)
- klc-2 (Kinesin light chain)
- let-23 (Receptor tyrosine-protein kinase let-23;receptor protein-tyrosine kinase)
- let-60 (Ras protein let-60)
- lev-10 (CUB domain-containing protein)
- lev-9 (Protein lev-9)
- lig-4 (DNA ligase IV)
- lin-10 (Protein lin-10)
- lin-17 (Frizzled-4)
- lin-2 (Protein lin-2)
- lin-44 (Abnormal cell lineage protein 44)
- lit-1 (Serine/threonine kinase NLK)
- lrk-1 (Leucine-rich repeat serine/threonine-protein kinase 1)
- ltah-1.1 (Aminopeptidase ltah-1.1)
- maco-1 (Macoilin)
- magi-1 (Guanylate kinase;Membrane-associated guanylate kinase, WW and PDZ domain-containing protein 2;PDZ domain-containing protein)
- mig-10 (Abnormal cell migration protein 10)
- molo-1 (MOLO1 domain-containing protein)
- mom-4 (Mitogen-activated protein kinase kinase kinase mom-4)
- myrf-1 (Myelin regulatory factor homolog 1, N-terminal)
- myrf-2 (Myelin regulatory factor homolog 2, N-terminal)
- nca-2 (Ion transport domain-containing protein)
- nlg-1 (Carboxylesterase type B domain-containing protein;Neuroligin-1)
- nsy-1 (Mitogen-activated protein kinase kinase kinase nsy-1;mitogen-activated protein kinase kinase kinase)
- odr-2 (Homolog of Odr-2 (Two);Protein quiver;Protein sleepless)
- pde-4 (Phosphodiesterase;putative 3',5'-cyclic-AMP phosphodiesterase pde-4)
- pmk-1 (Mitogen-activated protein kinase pmk-1)
- prk-2 (Serine/threonine-protein kinase prk-2)
- ptp-3 (Tyrosine-protein phosphatase Lar-like;protein-tyrosine-phosphatase)
- ptrn-1 (Patronin (microtubule-binding protein) homolog)
- rab-3 (Ras-related protein Rab-3)
- ric-3 (Resistance to inhibitors of cholinesterase protein 3)
- ric-8 (Chaperone ric-8;Synembryn;Synembryn-A)
- rpm-1 (E3 ubiquitin-protein ligase rpm-1)
- sad-1 (Serine/threonine kinase SAD-1)
- sam-10 (Single-stranded DNA-binding protein homolog sam-10)
- slo-1 (BK channel;Calcium-activated potassium channel slo-1)
- snb-1 (Synaptobrevin-1)
- snf-11 (Transporter)
- sng-1 (Synaptogyrin homolog 1)
- snt-1 (C2 domain-containing protein;Synaptotagmin-1)
- sol-1 (Suppressor of lurcher protein 1)
- strd-1 (STE20-related kinase adapter protein strd-1)
- swip-10 (Metallo-beta-lactamase domain-containing protein 1)
- syd-2 (Liprin-alpha)
- syg-2 (Nephrin;Synaptogenesis protein syg-2)
- tir-1 (ADP-ribosyl cyclase/cyclic ADP-ribose hydrolase;NAD(+) hydrolase tir-1;Sterile alpha and TIR motif-containing protein 1)
- ttx-7 (Inositol monophosphatase ttx-7)
- unc-10 (Rab-3-interacting molecule unc-10)
- unc-101 (AP-1 complex subunit mu-1-I;MHD domain-containing protein)
- unc-104 (Kinesin-like protein unc-104)
- unc-116 (Kinesin heavy chain)
- unc-13 (Phorbol ester/diacylglycerol-binding protein unc-13;Protein kinase C)
- unc-14 (RUN domain-containing protein)
- unc-16 (JNK-interacting protein)
- unc-2 (Voltage-dependent calcium channel type A subunit alpha-1)
- unc-23 (BAG domain-containing protein)
- unc-25 (Glutamate decarboxylase;Glutamate decarboxylase 1)
- unc-31 (Calcium-dependent secretion activator)
- unc-34 (VASP tetramerization domain-containing protein;VASP_tetra domain-containing protein;WH1 domain-containing protein)
- unc-36 (Voltage-dependent calcium channel unc-36)
- unc-38 (Acetylcholine receptor subunit alpha-type unc-38)
- unc-40 (Netrin receptor unc-40)
- unc-41 (Putative stoned B-like protein)
- unc-43 (Calcium/calmodulin-dependent protein kinase II association-domain domain-containing protein;Calcium/calmodulin-dependent protein kinase type II)
- unc-46 (Lysosome-associated membrane glycoprotein 5)
- unc-47 (Vesicular GABA transporter)
- unc-49 (Gamma-aminobutyric acid receptor subunit beta;Neur_chan_memb domain-containing protein;Neurotransmitter-gated ion-channel ligand-binding domain-containing protein;Neurotransmitter-gated ion-channel transmembrane domain-containing protein;uncharacterized protein)
- unc-5 (Netrin receptor unc-5)
- unc-6 (Netrin unc-6)
- unc-64 (Syntaxin-1A homolog)
- unc-7 (Innexin;Innexin unc-7)
- unc-77 (Sodium leak channel NALCN)
- unc-80 (Protein unc-80)
- unc-9 (Innexin;Innexin unc-9)
- ykt-6 (synaptobrevin family protein)
